Panel: Macular Dystrophy/Stargardt Disease
Species: Homo sapiens
Database: PanelApp Australia gene panels (green: diagnostic grade; amber: borderline; red: low evidence)
Description: This panel contains genes that cause macular dystrophy and Stargardt disease. It is maintained by the Royal Melbourne Hospital for use in the ocular genetics clinic. It is a consensus panel used by VCGS. Consider using the broader Retinal Disorders superpanel when ophthalmological findings are not specific for this sub-group of disorders, particularly in individuals early in the diagnostic trajectory or where additional features are present.
Parent terms: is a Ophthalmological disorders

Genes on the panel (42):
- PRPH2 (peripherin 2): green, (both monoallelic and biallelic (but biallelic mutations cause a more severe disease form); PRPH2-related retinopathy MONDO:1040055)
- CRB1 (crumbs cell polarity complex component 1): green, (biallelic; Pigmented paravenous chorioretinal atrophy, 172870; Leber congenital amaurosis 8, 613835)
- OTX2 (orthodenticle homeobox 2): green, (monoallelic; autosomal-dominant pattern dystrophy of the retinal pigment epithelium; early onset retinal dystrophy)
- KATNA1 (katanin catalytic subunit A1): amber, (monoallelic; Macular dystrophy, non-syndromic MONDO:0020242) PMID:42466416
- BEST1 (bestrophin 1): green, (both monoallelic and biallelic; Best macular dystrophy, 153700; Vitelliform macular dystrophy, adult-onset, 608161)
- RBP3 (retinol binding protein 3): amber, (biallelic; Retinitis pigmentosa 66, 615233) PMID:25766589 PMID:19074801
- TIMP3 (TIMP metallopeptidase inhibitor 3): green, (monoallelic; Sorsby fundus dystrophy, MIM# 136900) PMID:7894485 PMID:10854443
- RDH12 (retinol dehydrogenase 12): green, (both monoallelic and biallelic; Leber congenital amaurosis 13, 612712)
- CDH3 (cadherin 3): green, (biallelic; Ectodermal dysplasia, ectrodactyly, and macular dystrophy, 225280; Hypotrichosis, congenital, with juvenile macular dystrophy, 601553)
- MFSD8 (major facilitator superfamily domain containing 8): green, (biallelic; Ceroid lipofuscinosis, neuronal, 7, 610951; Macular dystrophy with central cone involvement, 616170)
- HMCN1 (hemicentin 1): red, (monoallelic; Macular Degeneration)
- CTNNA1 (catenin alpha 1): green, (monoallelic; Macular dystrophy, butterfly-shaped pigmentary, 2, MIM#608970)
- IMPG1 (interphotoreceptor matrix proteoglycan 1): green, (both monoallelic and biallelic; Macular dystrophy, vitelliform, 4, OMIM:616151; Retinitis pigmentosa, MONDO:0019200) PMID:23993198 PMID:28644393
- RLBP1 (retinaldehyde binding protein 1): green, (both monoallelic and biallelic; Fundus  albipunctatus; Newfoundland rod - cone dystrophy)
- CLEC3B (C-type lectin domain family 3 member B): green, (monoallelic; Macular dystrophy, retinal, 4, OMIM #619977)
- DRAM2 (DNA damage regulated autophagy modulator 2): green, (biallelic; Cone-rod dystrophy 21, MIM#616502)
- CDHR1 (cadherin related family member 1): green, (biallelic; Genetic macular dystrophy MONDO:0020242) PMID:32681094 PMID:31387115
- CNGB3 (cyclic nucleotide gated channel subunit beta 3): green, (biallelic; Macular degeneration, juvenile, 248200 -3; Achromatopsia-3, 262300)
- PITPNM3 (PITPNM family member 3): red, (monoallelic; Cone-rod dystrophy 5, 600977) PMID:17377520 PMID:22405330
- THRB (thyroid hormone receptor beta): amber, (monoallelic; Macular dystrophy, MONDO:0031166, THRB-related) PMID:40295579
- ABCA4 (ATP binding cassette subfamily A member 4): green, (biallelic; Retinitis pigmentosa 19, 601718; Fundus flavimaculatus, 248200) PMID:9054934 PMID:30480703
- FSCN2 (fascin actin-bundling protein 2, retinal): red, (monoallelic; Retinitis pigmentosa 30 MIM#607921; Macular degeneration) PMID:11527955 PMID:16043865
- SAMD7 (sterile alpha motif domain containing 7): green, (biallelic; Macular dystrophy with or without cone dysfunction, MIM# 620762) PMID:38272031
- MAPKAPK3 (MAPK activated protein kinase 3): red, (monoallelic; patterned macular dystrophy 3 MONDO:0014920) PMID:26744326
- CFH (complement factor H): green, (monoallelic; Basal laminar drusen, 126700) PMID:27572114 PMID:25814826
- C1QTNF5 (C1q and TNF related 5): green, (monoallelic; Retinal degeneration, late-onset, autosomal dominant, 605670; Retinitis pigmentosa)
- RPGRIP1 (RPGR interacting protein 1): green, (biallelic; Leber congenital amaurosis 6, 613826; Cone-rod dystrophy 13, 608194)
- RPGR (retinitis pigmentosa GTPase regulator): green, (x-linked; Retinitis pigmentosa 3, 300029; Retinitis pigmentosa, X-linked, and sinorespiratory infections, with or without deafness, 300455)
- CERKL (CERK like autophagy regulator): green, (biallelic; Retinitis pigmentosa 26, 608380)
- IMPG2 (interphotoreceptor matrix proteoglycan 2): green, (both monoallelic and biallelic; Retinitis  pigmentosa 56; Maculopathy,  IMPG2 - related)
- PRDM13 (PR/SET domain 13): green, (monoallelic; Macular dystrophy, North Carolina type, MIM#136550; Retinal dystrophy) PMID:29258872 PMID:28973654
- PROM1 (prominin 1): green, (both monoallelic and biallelic; Retinitis pigmentosa 41, 612095; Cone-rod dystrophy 12, 612657)
- TEAD1 (TEA domain transcription factor 1): amber, (monoallelic; Sveinsson chorioretinal atrophy MIM#108985) PMID:15016762 PMID:17689488
- AP5B1 (adaptor related protein complex 5 subunit beta 1): green, (biallelic; Hereditary macular dystrophy MONDO:0020242, AP-5 complex-related) PMID:40081374 PMID:41830174
- EFEMP1 (EGF-like fibulin extracellular matrix protein 1): green, (monoallelic; Doyne honeycomb retinal dystrophy MONDO:0007471) PMID:11384588 PMID:11389162
- AP5Z1 (adaptor related protein complex 5 subunit zeta 1): green, (biallelic; Hereditary macular dystrophy MONDO:0020242) PMID:40081374
- GUCA1B (guanylate cyclase activator 1B): amber, (monoallelic; Retinitis pigmentosa 48, MIM#613827) PMID:15452722 PMID:26161267
- XXYLT1 (xyloside xylosyltransferase 1): amber, (biallelic; Inherited retinal dystrophy, MONDO:0019118, XXYLT1-related) PMID:42530953
- AP5M1 (adaptor related protein complex 5 subunit mu 1): green, (biallelic; Hereditary macular dystrophy MONDO:0020242, AP-5 complex-related) PMID:40081374
- RS1 (retinoschisin 1): green, (x-linked; Retinoschisis, MIM#312700; Developmental macular and foveal dystrophy (males with foveal schisis)) PMID:15932525 PMID:23453514
- ELOVL4 (ELOVL fatty acid elongase 4): green, (monoallelic; Macular dystrophy, autosomal dominant, chromosome 6-linked, 600110; Stargardt disease 3, 600110)
- RP1L1 (RP1 like 1): green, (biallelic; Occult macular dystrophy, 613587)
